Organism: Homo sapiens
Source: miEAA, NPInter precursor

microRNAs (10):
hsa-mir-421, hsa-mir-320a, hsa-mir-150, hsa-mir-448, hsa-mir-216b, hsa-mir-411, hsa-mir-148b, hsa-mir-148a, hsa-mir-30c-1, hsa-mir-206

microRNA set: NONHSAG008515
